# TG(18:3(6Z,9Z,12Z)/22:0/20:4(8Z,11Z,14Z,17Z))

Organism: Homo sapiens
Source: Harmonizome dataset HMDB Metabolites of Enzymes
Set type: metabolite
Association: protein-metabolite associations by manual literature curation
Measurement: association by literature curation

Genes (34):
APOA1 APOA4 APOA5 APOB APOC3 APOE CD36 CEL CES1 CETP CPT1A CPT1B CPT2 DGAT1 DGAT2 LIPA LIPC LIPE LIPF LIPG LPL MGLL MOGAT1 MOGAT2 MOGAT3
MTTP P4HB PLB1 PNLIP PNLIPRP1 PNLIPRP2 PNPLA3 PNPLA4 SLC27A1

Link: http://www.hmdb.ca/metabolites/HMDB52924
